Transcription factor: AKAP8 (A-kinase anchoring protein 8)
Species: Homo sapiens
Database: ChEA3 tissue library, adipose
Content: genes co-expressed with the factor in samples of this tissue

Co-expressed genes (300):
ILKAP MTMR14 RP11-793H13.10 KIF17 TRPC3 NLRP6 PTPN5 EIF1 THRAP3 VWA2 STX4 FCN3 VASP ARPC4-TTLL3 EPX SMIM5 CASC3 RPGR RBM11 CPSF4L KRT17P5 GFRA3 TCN1 RHOA RNF183
AC002985.3 CTD-2026G22.1 RP3-369A17.6 LYLDT1 RP11-169K16.8 MPO ZIM2 PYDC1 WFDC9 C6orf118 RP5-874C20.8 RP11-1365D11.1 MAEL MROH2B SPEM1 GYPA NT5C3AP1 GAL3ST1 LOC102724594 RASAL1 YBX3 MYH9 ABLIM2 SH2D2A FMNL3
GABRD EBF4 CRACDL MAP7D1 RPL28 TSKS AQP7P3 RPS16 PRRG2 CANX PCGF2 TNNT3 CATSPER3 C8G TTLL10 YWHABP2 ALDH3A1 OVGP1 CIRBP CXCL13 APOBEC3H BMX CFAP61 DHX40P1 AC008074.1
SAXO4 SLC37A1 TESC PLCG1 RAP1A ZNF833P RBAK-RBAKDN BATF AIRE TMIGD3 SAFB PMF1-BGLAP DBNL CHURC1-FNTB INMT-MINDY4 CCNP PSME1 ART5 GMDS TBATA SPRY2 SH2D4B CEACAM5 EWSR1 SDCBP
ABI3 RIBC1 LY75-CD302 AC074141.1 CFAP65 MACROH2A1 SF3B2 CCAR2 CNNM3 ZBTB49 SLC8A3 REM1 TERF2 LMTK1 HAUS8 PDE9A MED12 NOS3 ZNF34 PDE2A GOLGA8K ADGRG1 BST2 IL12RB2 PKIG
MIER1 IGLV8-61 RERE PARP6 AC002310.11 EBF3 ADAM15 RHOC ADAMDEC1 SLC6A2 P2RY2 CD177 CD81 ZSWIM5 TDRD10 MYRIP ZMYND15 PLEKHA4 APOC3 POU6F1 NCAPH2 LYPD3 SPMIP6 ZDHHC1 CCDC62
AK7 WSCD1 TMEM176B DRC4 RSPO2 TFEB SKOR1 ADGRB3 TUT1 INPP5D GEM NRAP RALBP1 MAT2B RHPN1 DNAAF11 TMEM39B CACNA2D2 ABC12-47964100C23.1 TRAIP TYROBP KHK NFKB1 DGKG OTUD5
CCDC47 RAPGEFL1 SAFB2 TMEM40 RAD23A GRIPAP1 AURKC MST1R RBM19 CHD4 LAS1L POLM DLGAP3 MAP3K3 RP11-468E2.4 FUBP3 PALD1 CLK2 RP11-578F21.6 PIWIL4 MTM1 SYS1-DBNDD2 STIMATE-MUSTN1 NFRKB PRPF6
PDE4A RADIL NAE1 EFCC1 HNRNPDL HAAO FIP1L1 CCDC120 RGS6 ILF3 HSF2BP CMTR1 CLASRP ZNF823 DCAF15 CFAP57 IL34 LRRC56 STARD8 PTK2 S100A6 KIAA1217 GGT5 ASB9 IFI27
PRPF3 TMEM219 TLE6 SPI1 CCDC159 SETD4 SLC4A1AP AGMO TNFRSF1B PTPRA TDRD1 ZMAT2 EIF2B4 FCHSD2 ZNF276 ZHX1-C8orf76 FUS WNK3 JPH1 CNTROB PARN N4BP3 KAT5 PRPH TBC1D1
CD79B COP1 ANXA11 CCDC163 NSMCE1 ZNF76 LENG1 USP11 DPH7 AQP7P2 ADCY3 SSRP1 CD244 PABIR2 ATP6V0C TAC1 CCDC61 ELMO1 SOX13 ZNF852 SWSAP1 SGF29 NFKBID ZCWPW1 MECOM
SPEF1 ADCY4 PARD6A SFSWAP PTPRN2 USP39 RALB LAMC3 NRG2 SLC15A2 WBP2 FCHSD1 ELL3 MCF2L ELL TNFRSF8 TOR1AIP1 TMEM234 IKBKB SHF LIPT2 FGD5 IRF4 SLC9A8 ADGRF2P
